PMC3623761-pgen.1003433.s008.xls-Alternative Splicing-UP-DOWN
Homo sapiens, Enrichr library Rummagene signatures

Study: PMC3623761
Set type: gene sets mined from supplementary tables of open-access papers
Resource: https://rummagene.com/

Labelled up (25):
COL6A1, ATG9B, PLEKHG5, DPYSL3, SMTN, SHANK2, MYO1C, CABP1, LOXL3, EPB41, GRAMD1B, ADGRG1, WNT7B, TSPAN4, BCAN, MCF2L, SEPTIN9, EPS8L1, MID2, NOTCH3, ARHGEF2, PLEKHA7, DGKZ, NOL4L, NKAIN1
